Organism: Homo sapiens
Source: Harmonizome dataset DisGeNET Gene-Disease Associations
Set type: disease
Association: gene-disease associations curated from genetic association studies
Measurement: genetic association by data aggregation from genome-wide association and other genetic association studies

Genes (20):
AKT1, FOS, NPPC, PIK3CA, APRT, PRKCB, ANO1, PIK3CD, PRKCA, PRKAB1, PIK3CB, PRRT2, IGF1, PRKAA2, PIK3CG, MTOR, NOS3, PRKAA1, SYMPK, MFAP1

Gene set: Gastroparesis With Diabetes Mellitus
Link: https://www.disgenet.org/browser/0/1/0/C0267176
